Organism: Caenorhabditis elegans
Source: WormEnrichr library RNAi Phenotypes WormBase 2018
Set type: genes associated with a phenotype

Genes (77):
- crt-1 (Calreticulin)
- Y57A10A.5 (SPK domain-containing protein)
- act-5 (Actin)
- scyl-1 (Protein kinase domain-containing protein)
- R08F11.1 (Glycosyl-hydrolase family 116 catalytic region domain-containing protein;Non-lysosomal glucosylceramidase)
- ptc-2 (pseudo)
- kel-8 (BACK domain-containing protein;BTB domain-containing protein;Kelch-like protein 8)
- arx-1 (Actin-related protein 3)
- act-4 (Actin;Actin-4)
- Y73B3B.1 (Calponin-homology (CH) domain-containing protein)
- rack-1 (Small ribosomal subunit protein RACK1)
- Y57A10A.4 (SPK domain-containing protein)
- hum-8 (Myosin motor domain-containing protein)
- mes-2 (Histone-lysine N-methyltransferase mes-2)
- H31G24.1 (Basic proline-rich protein)
- Y47G6A.18 (Golgi phosphoprotein 3 homolog sauron)
- cyk-1 (WAPL domain-containing protein)
- gck-1 (Germinal center kinase 1;non-specific serine/threonine protein kinase)
- rga-8 (Rho-GAP domain-containing protein)
- hsp-3 (Heat shock 70 kDa protein C)
- tor-2 (Torsin)
- bec-1 (Beclin homolog)
- act-2 (Actin-2)
- drp-1 (Dynamin-1-like protein drp-1)
- unc-44 (AO66 ankyrin;Ankyrin-2;Trans-sialidase;UNC-44;ZU5 domain-containing protein)
- act-1 (Actin-1)
- atx-2 (Ataxin-2 homolog;Sm domain-containing protein)
- sec-23 (Protein transport protein SEC23)
- F35A5.8 (BAR domain-containing protein;SH3 domain-containing GRB2-like protein B1)
- act-3 (Actin-3)
- citk-1 (Phorbol-ester/DAG-type domain-containing protein)
- Y73B3B.3 (Signal transduction histidine kinase)
- eef-1A.1 (Elongation factor 1-alpha)
- dpy-23 (AP-2 complex subunit mu)
- sec-31 (WD_REPEATS_REGION domain-containing protein)
- klp-19 (Kinesin-like protein klp-19)
- copb-1 (Coatomer subunit beta)
- vab-10 (Calponin-homology (CH) domain-containing protein;GAR domain-containing protein;Microtubule-actin cross-linking factor 1;Nesprin-1;Spectrin beta chain)
- arf-1 (ADP-ribosylation factor 1-like 2)
- atn-1 (Alpha-actinin, sarcomeric)
- eat-3 (Dynamin-like GTPase OPA1, mitochondrial)
- pes-7 (Calponin-homology (CH) domain-containing protein)
- gck-4 (Protein kinase domain-containing protein)
- F46F11.1 (Inositol hexakisphosphate and diphosphoinositol-pentakisphosphate kinase)
- sec-3 (Exocyst complex component 1)
- fzr-1 (Fizzy-related protein homolog)
- R09B5.11 (Facilitated glucose transporter homolog)
- nex-2 (Annexin)
- enpl-1 (Endoplasmin homolog)
- unc-73 (CRAL-TRIO domain-containing protein;DH domain-containing protein;Rho guanine nucleotide exchange factor 26;Triple functional domain protein)
- tor-1 (Torsin)
- plst-1 (Calponin-homology (CH) domain-containing protein)
- F21H12.3 (uncharacterized protein)
- hsp-1 (Heat shock protein hsp-1)
- unc-11 (Phosphatidylinositol-binding clathrin assembly protein unc-11)
- dyn-1 (Dynamin)
- C33D9.13 (uncharacterized protein)
- eif-2alpha (Eukaryotic translation initiation factor 2 subunit 1)
- jac-1 (Fibronectin type-III domain-containing protein;Juxtamembrane domain-associated catenin)
- npp-20 (Protein SEC13 homolog)
- cor-1 (Coronin-like protein cor-1)
- chc-1 (putative clathrin heavy chain 1)
- rab-5 (small monomeric GTPase)
- erh-1 (Enhancer of rudimentary homolog)
- citk-2 (Phorbol-ester/DAG-type domain-containing protein)
- fln-1 (Calponin-homology (CH) domain-containing protein;FiLamiN (actin binding protein) homolog)
- ptc-1 (Protein patched homolog 1;SSD domain-containing protein)
- snx-1 (PX domain-containing protein)
- esyt-2 (C2 domain-containing protein)
- klp-12 (Kinesin-like protein klp-12)
- unc-60 (Actin-depolymerizing factor 2)
- ect-2 (Protein ECT2)
- air-2 (Aurora/IPL1-related protein kinase 2)
- rme-1 (Dynamin-type G domain-containing protein)
- gdi-1 (Rab GDP dissociation inhibitor)
- copa-1 (Coatomer subunit alpha)
- ecps-1 (Proteasome component Ecm29 N-terminal domain-containing protein)

Set: germ cell morphology variant WBPhenotype:0000900
